Gene list: lipase activity
Species: Homo sapiens
Database: Harmonizome dataset GO Molecular Function Annotations 2015
Description: Catalysis of the hydrolysis of a lipid or phospholipid. (Gene Ontology, GO_0016298)
Link: http://amigo.geneontology.org/amigo/term/GO:0016298
Set type: molecular function

Genes (105):
CASR, C3AR1, SMPDL3B, PLCG1, PLA2G2E, LIPH, SMPD2, ABHD5, PLA2G10, MGLL, DAGLB, LYPLA1, PLAAT4, PLA2G4D, PLCG2, PLA1A, ABHD3, PNPLA4, CCKBR, LIPF, LPL, PLCE1, PLA2G2D, PLA2G4E, SMPD1,
PLD2, SMPD3, PLCD4, CHRM5, LGALS13, PLCB2, FAAH, PLA2G2F, PLD6, HMOX1, BDKRB2, PDIA3, CCR1, PLCL2, PLA2G12B, PLCH1, PLCB1, PLA2G6, LIPA, ASPG, PLD4, PNLIP, PLCH2, PLA2G4C, LYPLAL1,
PNPLA7, ENPP2, ABHD6, ENPP7, PLAAT3, PLD1, PNPLA2, PLCD1, PLB1, PLA2G12A, CCR5, F2RL2, DAGLA, PLA2G3, CCL5, GPLD1, PLA2G15, PLA2G7, SMPD4, PRDX6, PLD3, PLCD3, LIPE, PNPLA6, CHRM3,
NAPEPLD, PNLIPRP3, PNLIPRP2, EDNRA, PLCB3, AOAH, PLA2G2A, PNPLA3, PLCL1, SMPDL3A, OC90, PLCB4, CLC, GOLT1A, PLA2G1B, AADAC, PNLIPRP1, ADORA1, PLA2G5, ABHD12, PLA2G4F, PROCA1, GOLT1B, PNPLA8, LIPC,
LIPG, PLCZ1, CHRM1, LIPI, PLA2G4A
